GO term: regulation of NK T cell differentiation
Species: Rattus norvegicus
Database: Gene Ontology annotations
Description: Any process that modulates the frequency, rate or extent of natural killer T cell differentiation.
Identifier: GO:0051136
Synonyms: regulation of natural killer T cell differentiation; regulation of natural T cell differentiation; regulation of NK T lymphocyte differentiation; regulation of NK T-cell differentiation; regulation of NK T-lymphocyte differentiation; regulation of NKT cell differentiation
Parent terms: is a regulation of alpha-beta T cell differentiation
Regulates: regulates NK T cell differentiation
Child terms with annotated genes: positive regulation of NK T cell differentiation (6)
Aspect: biological process
Evidence codes: IEA electronic annotation; ISO sequence orthology

Genes annotated directly (2):
- Prdm1 (PR/SET domain 1): involved in, IEA; ISO
- Zfp683 (zinc finger protein 683): involved in, IEA; ISO

Further genes annotated to more specific terms (6):
Tgfbr2 Ap3d1 Ap3b1 Zbtb16 Cd1d1 Ikzf1
